Gene set: positive regulation of catabolic process (GO:0009896)
Species: Drosophila melanogaster
Database: FlyEnrichr library GO Biological Process 2018
Set type: genes annotated to a Gene Ontology biological process

Genes (20):
Apc Apc2 CG4238 CkIalpha ctrip Cul4 dco Fbw5 Fsn gus Hecw l(2)gd1 Lon Nedd4 Oda pic SAK sgg Smurf Su(dx)
